intracellular sodium-activated potassium channel activity
Mus musculus, Gene Ontology annotations

Enables the transmembrane transfer of potassium by a channel that opens in response to stimulus by a sodium ion or ions. Transport by a channel involves facilitated diffusion of a solute (by an energy-independent process) involving passage through a transmembrane aqueous pore or channel, without evidence for a carrier-mediated mechanism. Sodium activated potassium channels have distinctive properties, including a large single channel conductance, subconductance states, and a block of single channel currents at positive potentials, similar to inward rectification.

Identifier: GO:0005228
Synonyms: intracellular sodium activated potassium channel activity
Parent terms: is a potassium channel activity; is a monoatomic ion-gated channel activity; is a ligand-gated monoatomic cation channel activity
Aspect: molecular function
Evidence codes: IBA biological aspect of ancestor; IEA electronic annotation; ISO sequence orthology

Genes annotated directly (2):
- Kcnt2 (potassium channel, subfamily T, member 2): enables, IBA; IEA; ISO
- Kcnt1 (potassium channel, subfamily T, member 1): enables, IBA; ISO; IEA
